# stimulation

Organism: Homo sapiens
Source: Harmonizome dataset GeneRIF Biological Term Annotations
Set type: biological term
Association: gene-biological term associations from literature-supported statements describing functions of genes
Measurement: association by literature curation

Genes (1352):
PIK3CD FLT4 PRKN NPAT NRDC MMP11 P2RX4 NCK1 IL9 FGFR1 DVL3 NRP1 HSD17B1 SSB FGFR4 IKBKG RNF20 SEMA3A SLC22A6 MVP IFIH1 PPM1A SULT2A1 CYP2J2 DAPK1
DIAPH1 CKAP4 VEGFA MAPK7 CD34 IFNAR1 VAV1 PML RPS6 NOG PDCD4 ROCK2 GCG PSEN1 SLC26A2 SGK1 NCSTN TLR6 TLR1 FIP1L1 CR1 SOCS1 PROC GPR132 CCN1
INSR TXN2 LAT TNFSF9 FGF2 CMA1 COMT CD14 KAT2B CDC73 IGF1 ZFAT HMGB1 RUNX1 SLC3A2 PLXND1 ITGA5 FCER2 PSMD10 PLD2 ACTA2 LPAR1 PPARA CFTR PTGS2
PKN1 LIME1 ORAI1 BCL2L2 PER2 CSF1 CD2 IDO1 HDAC8 SIGIRR TLR9 EIF4E EDNRB RAP2B AKT1 TRIAP1 HCRT PNPLA6 XPO7 MCAM FCRL5 INSL3 NRIP1 TRPC5 SH3KBP1
PMM2 PRKAA2 CGAS GZMB BAG3 CHRM1 PLA2G4A MIR210 CSTF2 PDE5A MICB FRS3 SYK TYROBP PRKAB1 TPSAB1 ITGAV SIAH1 NR1H4 GSK3A IFI27 YBX1 P2RY12 AREG NRG2
HTR1A PDGFB CACNA1E VDR BRD2 IQGAP1 EGR1 NGF PTH FCN1 TXNIP DCSTAMP ADCY9 BIRC3 RFX1 CXCL5 RAF1 UCP3 IL16 MST1 REG1A FSHR TRPC4AP NR4A3 S100P
S100A8 EIF2B5 LTB4R CRHR1 SORT1 MMP14 ZBTB10 LEF1 F5 ERBB3 INS RAD51 MCL1 TIMP2 BGN ARRB2 PPP2R2A TNFSF11 MET SOS1 TH TRAF3IP2 CCN2 PTK2B LPCAT2
CCL17 TIMP1 F2R RHPN2 CXCL8 MIR146A GDE1 OTUD6B NDRG2 TGFB2 PANX1 PSTPIP1 XPO1 IL12RB2 IL1A IL2RA PSMC3IP DEFB1 MAVS IL4R PLK1 MIR122 UBE2E2 TNFRSF4 ESM1
HBG1 ORAI3 FER GNAQ FURIN CDC42 DEFB4A BTK CDKN2B PPP1R10 MIRLET7A1 S100A6 MIF CDK1 SUB1 CCL11 PON1 CALCA RAP1A MAPK8 IL22 FGF8 ELAVL1 SYNGAP1 NCR2
ENG P2RX1 CD226 ADCYAP1R1 RIGI RECQL SCGB1A1 CREBBP CYP3A4 MICA CHRM5 APOA4 HBB CALM1 CEMP1 SLA CNR1 FOXO3 MMP13 PRDX1 LHB CREB1 SP1 KNG1 MND1
HINFP MSX2 PRKCD BAK1 E2F1 CNR2 BCL2 HOXA10 SMPD3 IL2 FEM1A KCNQ1 PGR EXO1 PICK1 CD27 C5AR1 DDIT3 S100A7 PTGER2 DCP2 WASF2 ARF1 ACAT1 MIR141
OPHN1 CCR2 HDAC6 ARHGAP35 SIGMAR1 TAC1 SLC6A3 SLC7A1 PARP1 PRSS8 OPRK1 ESR2 TRPV4 BCL2L1 KPNA1 BMP4 BCAR1 CHRM2 DRD5 PRNP EPHB3 ERN1 RADIL GNAZ RALGAPA1
TLR5 FBXW7 RETN PXN SPARC CXCL14 MC4R STIM1 CXCR2 TSLP GNLY TRAF7 CDH1 SH2D2A CXCL12 CORO1B ATF3 PHB1 S1PR2 NTS LIPE KLK1 SERPINA12 TNFSF15 EGFR
TOR1A STK39 BMP6 ACE SOCS3 HSD11B2 CFLAR MMP9 NHERF1 CYP2C19 TRPV1 MERTK ADAP1 FCGR3A LCP2 INPP5D CCL4 PLAUR CD36 SELP BMPR2 CSF1R BDKRB2 GRB2 SQSTM1
IL6 BPI INHBB BRD4 ADM IKBKB ADIPOQ SELPLG HTR2A AMY1A ICOS SMARCA2 MX1 PTN ZFYVE16 MAPK14 PCSK5 PDIA3 IFNGR1 KCNJ1 SNX5 CTSK MATK ZFYVE9 DGKZ
TNFRSF9 MMP2 PINK1 CDKN1A GNGT1 LDHA SRF PSAP HAS1 CSK P2RX7 ADORA2B GATA3 ARHGDIA EPAS1 SREBF1 CCL20 BIRC7 EPHB6 NCF1 PRKDC ENPP3 HAVCR2 NGFR SCARB1
CCNT1 MAP3K20 JAK2 AQP2 DEFA5 CASP8 GOLM1 SLC6A1 TLR8 KLRD1 MC1R IRAK1 CAMP MIR27A THAP1 CHRM3 STAU1 IFNL2 ALK CD40LG CLDN11 IL23R HRH2 NR3C2 NR4A2
MIR377 ATP2B4 ZFP36 GPER1 CCL22 WNK4 CXCL1 GJA1 AKAP9 CALR CAV1 MAP4K1 CXCL11 RAB11A DDR2 PROM1 GSK3B RHOC RELB NCF4 SLC9A1 PTGIR EHD1 CASP4 SOD1
PPARGC1A NLRP1 ADAM10 CSF2 CD86 FGF1 CHEK1 PRKAA1 SBNO1 POLA1 RIOK1 IL17C SLC2A4 CAMK1 FCER1G EPO OMD IRF7 FST DEFB103A ITGB2 STAT5A P2RY2 S100A4 PON2
MAP2K7 TXN TP53 FGF4 TRPC6 WRN PRL PYGM DOK1 MAGOH RRAS FPR1 CD55 WNK2 NEDD4L GBA1 SLC38A2 SESN2 IRS1 MMP1 TGFBR1 EPOR ADRB2 GPC3 PPARD
WNT5A CDC37 CCL3 TFAP2A SEPTIN4 IL31 CTLA4 HMMR IL3 TGM2 CDK2AP1 MIR1275 CYP27A1 LMO2 HDAC1 CNTFR FGF7 CASP3 CHIT1 PCDH15 LGALS2 HLA-DQB1 GRK2 HGF F13A1
KPNB1 RNASEL KCNA3 TPI1 DRD3 CD274 VRK1 TRPV6 IL18 PFKFB4 PPID BMX RUNX2 APEX1 NANOG LAT2 CLDN7 CAT DAXX RBP4 SIVA1 ACTN4 ABCA1 CD48 SFTPA1
S100A9 IL4 TSC1 BIRC5 CTSD STAT5B JUP POU5F1 TGFB1 HBEGF CYP19A1 KLRC4 FOXP3 F10 CHRNA7 AGT TMSB4X MC2R CD70 OXSR1 RASGRP1 FLT1 TGFB3 MAFB BACE1
CD74 CTNNB1 DOT1L DRD2 ADRB3 FLI1 GABBR1 ABCC3 NR5A2 MAPK1 KDR PEBP1 LGALS9 SCT PLIN2 SGCE ARHGDIB CYP27B1 GNB1 TNFRSF13B CLU IRF3 TSC2 PTH1R ANGPT1
CAPN10 SIRPA FLOT2 IGF2BP2 IFI16 CEBPB HSPA5 SLC2A1 SCN8A CD46 UXT PLA2G6 G3BP1 TNFSF4 CD81 ATP12A VCAM1 SPIN1 CUL3 ARRB1 PLD1 ITGA2B GNAI2 ADCY10 FLT3
VEGFD CRTC1 RALA IL7R F3 HIF1A EZR NEFL GRIN1 GNAS BSG EGR3 PAX5 IGFBP4 SLC4A4 GHRL CYP11A1 PECAM1 ITGAM PRKCA TNFRSF1A ANGPTL4 TRA NOD1 PPP3R1
GNA11 REST CDH5 PDE2A LTF OXTR PEX6 TRPC3 FASLG SNCA BTG2 GLP1R CCNB1 NCAM1 PDGFRA ID2 FCGR2B TNFAIP3 RPS6KB1 SPOP IL12B FCER1A DDX54 ERBB2 TRPV2
TP73 CDK4 IL5 RYR2 LYN SIRT3 AKAP12 GAS6 FMR1 PI4KA SAA1 CDC25C SMAD1 FGFR2 NOS2 SLC16A1 PTPRC VHL INHA AKT2 BTRC PYY ITGAL PKD1 CD300C
LPA PTPN22 STAT1 IL17A F2 CEACAM1 ROCK1 MED14 CD19 ABRA SPDEF TNFSF12 RXRG CAMKK2 ITPR3 ADORA3 CDK2 APOB WIF1 SMAD3 CREM CDT1 PTPRJ NTHL1 IFNLR1
TSPO OAS1 NPR1 SHC1 REN ADRA2A RAP1GAP NLRP3 PTGER1 F2RL3 F9 HTR1B MAP3K5 PAX7 CD244 PTTG1 RALBP1 APOA1 AHR RAP1B MSN EDN1 NR1H2 CCL5 TBX21
NCOR2 BMP15 PLA2G5 TNF SRI PIK3CB SDC1 EDNRA RIPK1 IL33 PALS1 CCR9 IGFBP1 RXRA NHEJ1 TLR7 FGD4 CXCL10 NPS CD47 RDX TERT PRKD1 TRAF6 PRKACA
CD40 TACR1 ATM SLC12A2 EFNA1 P2RY6 CDKN2A DEFB103B ADRA1A SLPI EDN3 CCL1 HSP90AA1 SRC ESR1 LIMK1 IFNG CD44 BMP7 TGFA MPL MTPN SPRY2 SPP1 TRPC4
SKIL RASA4 CDX2 MYH10 OTULIN UBQLN4 MIR145 CSF2RB RET IL21 TLN1 ADCYAP1 FGG TNFRSF19 IL22RA1 ATR FOS KRAS PPARGC1B CSNK1E NFATC2 CTH ERVW-1 FGA PTK2
EPHB4 KIR2DS2 HIF1AN SERPINA1 CD38 PDK4 PIK3CG ULK1 CDKN1B NFATC3 C5AR2 ADORA2A PTGER3 PLAT GUCA1A RACK1 PAK1 IL13 HLA-A SLAMF1 AVP PPP5C UCN MMP10 MAP2K3
PTGFR HTR4 RHEB CHUK HPGD PKP3 CTSS HYAL1 ZAP70 HCK F7 DAB2 CCR5 ARF6 KISS1 TLR2 MAPK3 ALAS2 MIR185 WWTR1 NELFE CRIM1 SNAI1 JCHAIN LGALS3
NOTCH1 MIR193A FOXL2 ALOX12 GAREM1 IGIP BDNF UGT1A1 RB1 ATP5F1A NRAS PRF1 ADAM17 CTF1 PTPN1 TNFSF10 TLR3 IL15 CCR6 TCF7L2 LEPQTL1 WNT1 NT5E PIK3CA IBSP
IGFBP3 LEP SERPINE1 KIR2DL3 SOX9 ROR2 NTRK1 AGTR2 EOMES COL1A1 GRM5 GRM2 IPCEF1 P4HB CYP2E1 CD1D PSMD9 KCNJ6 LTBP3 PADI2 CABP1 NRG1 KLF4 PTPN6 GALNT1
BGLAP GADD45A ERBB4 TSHR ALOX15 ANGPT2 JAK3 CDK5 SERPINH1 HSH2D ITGB3 SSTR2 LRRFIP1 PTGER4 ADCY8 VEGFC AGTR1 EPHB1 IL6ST PDGFRB CRHR2 MAPK9 PRTN3 SDCBP IL6R
BMP2 ADRA1D IRAK4 COMP ANXA1 IRF1 SLC26A4 NOX4 GDF9 IL23A KPNA6 CYP11B2 CD209 IAPP FYN ITGA2 CARD11 OTUB1 TNFRSF10B GPR20 CD4 CYLD THBS1 HRH4 TLR4
PRKCB KIT TYRP1 MACROD1 ANXA5 CLIC1 PIK3R1 IFIT2 IFN1@ POMC OGG1 SLC25A6 SREBF2 H4C1 MDM2 CYBB IFNB1 MIR155 MMP3 KAT7 CCL2 KLRC1 IGFBP5 CACNA1C P2RY1
BDKRB1 PIK3R2 CYC1 ADAMTS4 UCHL1 FN1 LDLR APOBEC3G THPO HIC1 JUN PTAFR CD22 SKP2 MAPKAPK3 HYAL2 USP8 SIRT1 MTA1 NCR1 EFNB1 NOTCH4 PRKCZ LIF CD200
XRCC4 LRP1 EIF5A MICALL1 FGF10 FKBP8 BCL2L14 NEO1 CSNK2A1 NTF3 ALPL MYD88 LIPG AVPR2 TRG-CCC1-1 PRELID1 YWHAB S1PR1 DUSP1 SELE TNK2 ATF4 DKK1 NEWENTRY WNK1
ELANE LEKR1 STING1 CGA TRGV9 RPLP2 SLC9A3 EGF TFPI EPHA4 CSNK1A1 IL1B MALT1 NHERF2 BLM CASQ2 SLC12A3 MUC1 CD300A GRM1 IL27 NFE2L2 CCL19 PIGF TBX19
DHX33 PLEKHG2 FCGR3B RELA EIF2S1 OPA1 TRPM7 SHOC2 RASA2 NCOA2 GPR68 IL12A NEIL1 GDF15 WRNIP1 TRPC1 HMOX1 KIR3DL1 BTN3A1 CYP2C9 CX3CL1 NFKB1 TNFRSF1B NR3C1 SLAMF7
SELL ERF ADORA1 TNFRSF11A MAP2K6 EGR2 LTB4R2 FCGR2A COL1A2 UGDH MAGOHB FSHB TBK1 CC2D1A FGF21 SOCS2 CXCR4 IPO8 BRCA1 CD163 HAS2 RPS6KA1 PRDM1 NME2 FADD
GRIN2B MAP2K1 SH2D1A VIPR2 ARNT SLC1A5 PTGES CD68 DRD1 LGALS1 ABCC8 PAQR7 ISG15 ICAM1 HMGA2 NOS3 SHBG STAP2 IL7 GRK3 EP300 PGF APP ATF2 STAT3
NR4A1 NAB1 PLD3 ITGB1 DNMT3L TOLLIP AGER HK2 APOE H3-4 NFATC1 CBL CCND1 SLC6A4 GPI RXFP1 AXL ETS1 NECTIN2 KLF6 TRPM8 DHRS7C PTPN11 RAB4A IRF2
SMARCA4 ATF6 YWHAE ICMT CTNNBIP1 PRKCG CASR PTEN ARHGEF18 GNAI1 KCNH2 RAC1 FCRL6 ADAMTS13 CFL1 PLA2G1B PAWR MAPRE1 MOK EFNB2 PITPNM1 ING4 SLC5A5 SLC12A1 CD82
WNT3A NFKB2 H2AX ABCB1 MIR34A CRP TEK GLP2R IGF1R CYP17A1 TIRAP MME MT-CO2 EBI3 CD59 MAP3K7 PRKD2 F11R RTN4 TRIM28 MTOR RASD1 SBDS SMAD2 MNT
DNM1L TWIST1 TFF3 RARB OSM CRH ADRB1 CXCR1 CXCR3 CCR7 CDK9 CD28 NAMPT CD1A GIP CLEC7A S1PR3 XDH TRADD ACE2 FOXM1 KLRK1 NCOA1 KITLG PDCD1
MCM9 PLTP CHRNA9 PLCE1 IL10RA NOD2 PRKCQ AHSA1 AR SCIMP UCP2 CCK LPL DTNBP1 LRRK2 SLC1A6 DIABLO SAFB HCN4 FAS SOX2 CYBA MIR21 CYP21A2 MMP17
GAST CD247 F2RL1 MYC RWDD3 CCNL1 RIT2 IL1RN GP6 PLCG1 ADAR CXCL16 NOTCH2 PAK2 ITGB7 PLEKHA1 SPTA1 MS4A2 SLC9A2 PPARG HTR2C SAMHD1 NPPA RAPGEF3 PTMA
NCR3 PPIA TNFSF13B ADIPOR2 MAPT CD9 PROCR RPTOR PKD2 ELP2 IFNA1 OLR1 SMAD4 IL10 TRIM21 RHOA ELK1 SMAD6 MAP3K2 FGB NR0B2 LCK HSPD1 C3 MDK
IFNL1 CCR10 PTHLH PCSK9 APOD CUX1 STYXL1 TREM1 PLCB2 STAT6 TBXA2R BCL2L11 AICDA COL3A1 STAT4 GH1 HSPA1A LRP6 FERMT3 LACRT AMH PLAU POLK FES PGD
TNFRSF11B PPY
